# P04396 Vitamin D metabolism and pathway

Organism: Homo sapiens
Source: miEAA, miRWalk Pathways mature

microRNAs (19):
hsa-miR-138-5p, hsa-miR-500a-3p, hsa-miR-218-5p, hsa-miR-671-5p, hsa-miR-455-3p, hsa-miR-501-3p, hsa-miR-92a-3p, hsa-miR-26b-5p, hsa-miR-16-5p, hsa-miR-31-5p, hsa-miR-615-3p, hsa-miR-30a-5p, hsa-miR-27b-3p, hsa-miR-192-5p, hsa-let-7a-5p, hsa-miR-335-5p, hsa-miR-125b-5p, hsa-miR-125a-5p, hsa-miR-215-5p
